RFX2 (regulatory factor X2)
Homo sapiens, ChEA3 tissue library, hematopoietic

Content: genes co-expressed with the factor in samples of this tissue

Co-expressed genes (300):
RP11-231E6.3, H3C6, RP11-153M3.1, COPA, MRPS21P7, MRPS21P8, RP3-453I5.2, AC002553.4, N4BP2L2, RP11-496H1.1, MAPDA, GNB5, IGHV3-29, IGHV3-32, RP6-127F18.2, RPS23P10, RPL31P57, AC068042.1, CAB39, CCNE2, RP11-546M4.1, SDHAP1, PRDX3P2, LARGE2, RP11-697N18.2,
RPL13AP6, GLIS3, MME, POU6F1, LONP2, KPNA1, AC073621.2, WNT7A, SEC63P1, FXYD2, SMARCE1, TRIM65, TRIM46, EYS, NPM1P33, CYP4A11, PUS3, CNOT6L, SAMD15, ADGRE2, PMS2, BIRC6, KCTD6, RP1-138B7.4, SCARB2,
ENPP4, TNRC6B, DDX60, P2RY1, GDAP1, DDHD1, CBX3P5, RP11-95J11.1, HACE1, TCF21, ANKRD49, PRPF38A, SEC31A, RP11-365O16.1, NUDT3, CTC-421K24.1, ZNFX1, CTD-2124B8.2, H4C1, FGFR4, DEXI, SLC25A14, TUBGCP5, AC007016.3, FTSJ3,
ELP6, SYNC, CBR4, AC000041.8, HSPA8P14, FABP7, YY2, RP11-12J10.3, KCTD18, TMCC1, MTFR1L, TM2D1, RBMS3, TIMM8AP1, SLC39A9, CEP152, FEZ2, L3MBTL4, NAV1, RP11-141C7.2, ZFP90, BMP7, MED30, RP11-401F2.2, AC005779.2,
CH17-270A2.2, GALNT15, SCLY, HEMK1, KIF19, RP11-739N20.3, MARK3, GUCY1B2, RP11-184B22.2, RP11-1029M24.1, DCUN1D4, SGCE, TRIM17, PIPOX, INO80D, PTEN, RBBP7, TPRG1, RP11-927P21.4, RHPN2, DCHS2, RAB39A, PSORS1C1, MTRFR, RP11-359M6.2,
PPP1R12B, ZFP2, TEKT2, ZNG1F, CENPC, AMMECR1, GATAD1, AC243756.1, OR7E7P, NECTIN4, RP11-52I18.1, ZC2HC1C, NIPAL3, AC004980.9, NCK1, RPL23AP6, GLDN, CTD-2301A4.3, AC092570.4, SOCS5P4, AC073464.11, RP11-43F13.1, GLP1R, DGKA, PRKRA,
PITPNM3, RAD52, CTNND2, IGSF22, PPP1R21, MDP1, TNNI1, HNRNPKP1, DTNA, RP1-76C18.1, RP11-109N23.5, MRO, USP6, FBXO17, AKR1B10, ZFP91-CNTF, RNF113A, PGGT1B, LGMN, GOLGA2P5, RP11-113D19.9, BCAP31P1, SLC37A1, EFNA1, RP11-329N22.2,
CYB5D2, CYP20A1, USP15, SSBP2, AC010886.2, CTD-2218G20.1, MT1CP, CENPK, BMPR1AP2, PRODH, CHORDC1, TERB2, CDKL3, CCDC24, UNC93B4, IRF2, SMIM35, SFT2D3, RP11-424M22.1, NDUFAF6, KCNAB1, IL15RA, ZNF37CP, RP3-352A20.1, CHRNB4,
GOLGA3, ARL14EP, RP11-347C12.1, HAMP, BMS1P13, HUS1, SPPL2A, PPIAL4E, RP11-9J18.1, IGLV3-9, ELF3, UNC93B2, MPP7, RP11-114G11.3, RERG, GPC5, MAPT, CIBAR1P2, GIPR, ODAD2P1, RP11-44F14.1, ST13P16, ASPG, GTPBP8, AC092933.4,
PAK1, CAPN10, PBRM1, CH17-60O17.5, CYP2W1, TGIF2, SLC29A4, PCSK1N, EEF1GP2, SLC28A2, FITM2, ADH4, EPHA1, LGMNP1, BZW1, RPL7L1P10, RP11-17M15.2, RP11-122C5.2, POPDC1, RNF222, TMEM130, CATSPERB, RP4-669P10.19, BRCC3P1, BCORP1,
UBL7, IGHV4-31, SPATA13, NPHS1, ZNF576, RP11-77H9.1, RP11-455G16.1, MTND5P15, FAM151B, QTRT2, KCNK3, RP11-424C20.2, HMGN2P28, ARIH1, YWHAQP5, STAG3L2, AC092651.1, SNX29, RP11-544O24.2, AC009060.1, MISO1, HAP1, HMGN1P38, ZNF599, PRR19,
RP11-382D8.5, PEX2, RAD23BP1, OR4A14P, ATG2A, LDC1P, RP11-484L7.2, EVC, GDNF, EDA, INGX, PDLIM3, SLC1A6, KRTAP9-6, UFL1, RP11-231P20.2, RP11-339B9.1, MAS1, TCF23, SFT2D1, HFE, RP11-460E7.8, SLC33A1, IGHVII-23-1, TAC4
